Gene class: Atherosclerosis
Species: Homo sapiens
Database: Human Protein Atlas

Genes (8):
ABCA1 APOA1 APOB APOBR CETP LDLRAP1 LPA RSAD2
